Gene set: MP:0000696 abnormal Peyer's patch morphology
Species: Mus musculus
Database: Enrichr library MGI Mammalian Phenotype 2017
Set type: genes associated with a phenotype

Genes (23):
- Bcl3 (B cell leukemia/lymphoma 3)
- Bcl6 (B cell leukemia/lymphoma 6)
- Ccr6 (C-C motif chemokine receptor 6)
- Cxcl13 (C-X-C motif chemokine ligand 13)
- Cxcr5 (C-X-C motif chemokine receptor 5)
- Dock2 (dedicator of cyto-kinesis 2)
- Foxn1 (forkhead box N1)
- Foxp3 (forkhead box P3)
- Igkc (immunoglobulin kappa constant)
- Lgals9 (lectin, galactose binding, soluble 9)
- Nfkb2 (nuclear factor of kappa light polypeptide gene enhancer in B cells 2, p49/p100)
- Prkcz (protein kinase C, zeta)
- Prkdc (protein kinase, DNA activated, catalytic polypeptide)
- Ptpn6 (protein tyrosine phosphatase, non-receptor type 6)
- Rag2 (recombination activating gene 2)
- Relb (Relb proto-oncogene, NFKB subunit)
- Runx1 (runt related transcription factor 1)
- Socs1 (suppressor of cytokine signaling 1)
- Spib (Spi-B transcription factor (Spi-1/PU.1 related))
- Tcirg1 (T cell, immune regulator 1, ATPase, H+ transporting, lysosomal V0 protein A3)
- Tnfrsf1a (tumor necrosis factor receptor superfamily, member 1a)
- Tnip1 (TNFAIP3 interacting protein 1)
- Trp53 (transformation related protein 53)
